Organism: Homo sapiens
Source: Enrichr library DepMap WG CRISPR Screens Sanger CellLines 2019
Set type: genes whose CRISPR knockout reduces the fitness of a cancer cell line
Resource: https://depmap.org/

Genes (185):
ABCB1, ACIN1, ACO2, ADAMTS3, ADH5, ALG10B, ALOX5, AP1G1, ARID4B, ARL10, ARMC10, ASPM, ATAD2, AVPR1A, BAK1, BAZ1B, BCAR3, BLTP1, BPTF, BTBD6, BTF3, C12orf75, CAD, CADM4, CASTOR3P,
CCNB1, CCNT2, CDK12, CDK2, CDK4, CDK6, CELSR2, CEP55, CFLAR, CHCHD3, CIAO2A, CKAP2, CNN2, COX20, COX6A1, CYP4X1, DDX11, DDX3X, DGKD, DLK1, EIF4G1, ELMO2, ENPP3, ERCC6-PGBD3, ETFRF1,
FAHD2B, FAM25A, FDX1, FERMT2, FMC1-LUC7L2, FOSL1, FRG2C, GID8, GNA13, GOLGA8M, GON4L, GPX4, GTF2IRD2, GTF2IRD2B, H2AX, HIPK3, HLA-B, HNRNPA1, HPCAL1, HSP90B1, IDH3A, IGF1R, IMPDH2, INO80B, ISCA1,
ISY1-RAB43, ITGAV, ITGB5, JUNB, KANSL1, KDELR2, KIF14, KLRC4, KRAS, KRT8, KRT86, KRTAP12-4, KRTAP4-12, KRTAP4-8, LIAS, LRRC37A3, LYRM7, MAEA, MAGED4, MAP1LC3B, MCIDAS, MED12, MRGBP, MSTO1, MTIF2,
MYH9, NAIP, NDE1, NDUFAF4, NFYA, NIPSNAP2, NOC3L, NOP2, NUDT10, NXF1, OGDH, OLA1, OTUD5, P2RY8, PDS5A, PKIA, PKN2, PLA2R1, PLEKHM1, POTEG, PPIE, PPIL1, PPP1CA, PRAMEF11, PRKRA,
PRP4K, PSMC5, PSPC1, PTK2, PTMS, RAB1B, RAP1A, RAPGEF1, RBM4B, RHOA, RHOG, RILP, RNF145, RRAGA, RWDD4, S100G, SACK1D, SART1, SCAF1, SCAF11, SCAP, SCG5, SEC63, SINHCAF, SKP2,
SLC20A1, SLX4, SNAPIN, SRPK2, SRSF6, SSX3, STRADB, TIPARP, TM2D2, TM4SF4, TOR1AIP2, TRAIP, TRIM49, TRPM7, TSC22D2, TUBG2, TYMS, UBE2H, UBE2S, UBQLN4, UGT1A7, VPS16, VPS4A, WDR7, WDR74,
WNK1, XCL1, XRCC3, YPEL5, YWHAE, ZDHHC11, ZFC3H1, ZNF285, ZNF320, ZRANB2

Gene list: NCI-H650
